Gene set: Periarteritis nodosa
Species: Homo sapiens
Database: Enrichr library Rare Diseases AutoRIF ARCHS4 Predictions
Set type: genes associated with a disease
Resource: https://amp.pharm.mssm.edu/geneshot/

Genes (200):
UNC93B1, VASP, LCP2, TRIM25, NOD2, DOK3, TGFB1, MYD88, ADGRE2, DHX58, CCR5, EFHD2, STX11, RNF19B, IL4R, HELZ2, SLC15A3, AP5B1, LCP1, NUCB1, NPL, TBXAS1, GRN, NAMPT, NCKAP1L,
WIPF1, SIRPB1, FPR2, PIK3AP1, PPM1M, CD300LB, MX2, ARHGAP30, GMIP, IL17RA, ZDHHC18, LRRC25, FURIN, CTDSP1, CD14, TLR4, C3AR1, TBC1D2B, RHOG, VSIR, TEP1, ACSL1, TYMP, LGALS9, FGR,
CSF2RB, RNF149, FMNL1, ELL, PTAFR, HK3, NADK, STXBP2, NCF4, PARP10, ADAM8, TLR8, SIGLEC5, MYO1G, GLT1D1, ADGRE5, TNIP1, ARRB2, AOAH, IRF1, P2RY13, RASSF5, NFKB2, RELB, TMBIM1,
LILRB3, TLN1, FCGRT, HCLS1, SIGLEC9, SIRPB2, HLA-C, NINJ1, MVP, TCIRG1, NCF1B, CYBA, HCK, MYO9B, STK40, STAT6, IGF2R, LITAF, NFAM1, AQP9, CLEC4E, THEMIS2, TMEM127, LRP10, MAN2B1,
PARP14, IFNGR2, ARAP1, IL6R, CTSZ, PILRA, APOL6, NBEAL2, FCGR2C, LYN, CYTH4, TNFRSF1B, HLA-A, EHD1, CTSS, LSP1, NCF2, CYBB, ALOX5, SLC43A2, CSK, C5AR1, ITGAM, PTPN6, SHKBP1,
TOM1, TNFRSF14, PRKCD, PSAP, IRF9, ITGAX, MAPKAPK2, RXRA, RPS6KA1, SIRPA, GNAI2, ABTB1, TAP1, ARHGAP45, SQOR, APBB1IP, BCL6, CHST15, MYO1F, TNFAIP2, BCL3, MPEG1, CCR1, SECTM1, OSCAR,
DOCK2, ARHGAP27, LILRB2, LILRA6, FPR1, TNFRSF1A, EVI2B, TLR2, NCF1C, LILRB1, CD68, MGAT1, CEBPB, WAS, APOBR, HLA-B, SPI1, ANXA11, ELF4, ZC3H12A, OGFR, LAPTM5, PLEKHO2, CLEC7A, CPPED1,
NCF1, CD302, PLBD1, CD4, PPP1R18, EMILIN2, TYK2, SMAP2, GRK2, RIN3, GPSM3, CYTH1, GBP2, VAV1, SH3BP1, HLA-E, LILRB4, ARHGAP25, IL10RA, PLCB2, SBNO2, CYP4F3, SIGLEC1, PIK3R5, EHBP1L1
